# Choroideremia

Organism: Homo sapiens
Source: Enrichr library Rare Diseases GeneRIF ARCHS4 Predictions
Set type: genes associated with a disease
Resource: https://www.ncbi.nlm.nih.gov/gene/about-generif

Genes (200):
ABCA4, ABCA5, ABCA6, ABHD17AP1, AC008072.1, ACOT11, ACOX1, ADAM32, ADGB, AGO3, AKR1B15, ALPK1, AP002962.1, APOBEC4, APOL4, APOL6, ASAH1, ASIC4, ASPA, ATP10B, B4GALNT2, BCO1, BLOC1S6, CALCOCO2, CAPN13,
CAPS2, CAST, CC2D2A, CCDC122, CCDC125, CCDC30, CD46, CD59, CEP126, CFAP206, CFAP221, CFAP69, CFLAR, CLIP1, CLMN, CLN5, CPD, CPE, CPEB4, CPQ, CTBS, CYB5R4, CYB5R5, CYP2B7P, CYSTM1,
DCDC1, DEPP1, DNAAF1, DNAH11, DNAH12, DNAH3, DNAH5, DNAH6, DNAH7, DNAH9, DNAJC10, DRC7, DTHD1, ECT2L, EFCAB6, EFHC1, ELAPOR1, ELL2, EPPIN, ERLN, ERO1A, ERVW-1, FAM241A, FAM47E, FBXO15,
FICD, FNDC3A, FRK, FYB2, GBP4, GCG, GCH1, GNAT1, GNS, GPX3, HELB, HIPK3, HSD17B2, HTN1, HYDIN, IL13RA1, IL1RAP, IMPG1, INTU, ITM2B, KCNE4, KCTD12, KIAA0825, KIAA1328, KYNU,
LAMP2, LDHAL6CP, LRRC57, MFRP, MGAM, MGAM2, MIPOL1, MPV17L, MS4A8, MTO1, MYO5B, MYORG, N4BP2L2, NAA20, NANOGP4, NFE2L2, NXNL2, OR5P1P, OR7E36P, PAPSS2, PARP9, PATJ, PBLD, PCARE, PLD1,
PLEKHG7, PRDX3P4, PROS1, PTEN, PTPN3, RBM47, RBP3, RCVRN, REEP3, REL, RGPD5, RGR, RHO, RIN2, RLBP1, RNF13, RP11-44F14.1, RP11-455G16.1, RP11-568K15.1, RP11-794P6.2, RPAP2, RPS6KA5, SAR1B, SCARB2, SCG5,
SEC22B, SGMS2, SGPP2, SLC1A7, SLC22A8, SLC23A1, SLC41A2, SLC6A20, SLU7, SMPDL3A, SNX29, SOD2, SPATA6L, SPEF2, SPSB1, SRD5A1, SRSF9P1, STARD8, STAT2, STEAP4, STOM, SULT1B1, SUSD6, SYTL4, SZT2,
TBC1D8, TCTN1, TEX9, TM4SF4, TMBIM6, TMEM127, TMEM176A, TMEM176B, TMEM182, TMEM212, TMEM236, TMEM45B, TMEM59, TMT1A, TOGARAM2, TOR1AIP2, TRAPPC3L, TTC39B, TTR, UEVLD, UNC80, VWA3B, WDFY3, WTIP, ZNF280D
